# acetyl-CoA carboxylase activity

Organism: Candida tropicalis MYA-3404
Source: Gene Ontology annotations
Aspect: molecular function
Evidence codes: IEA electronic annotation

Catalysis of the reaction: ATP + acetyl-CoA + HCO3- = ADP + phosphate + malonyl-CoA.

Genes annotated directly (1):
- ACC1 (acetyl-CoA carboxylase): enables, IEA

Identifier: GO:0003989
Parent terms: is a CoA carboxylase activity
